Organism: Caenorhabditis elegans
Source: Alliance of Genome Resources disease annotations
Evidence codes: IEA electronic annotation

Associated genes (1):
- hach-1 (3-hydroxyisobutyryl-CoA hydrolase, mitochondrial): implicated via orthology, IEA based on HIBCH (Hsa)

Disease: 3-hydroxyisobutryl-CoA hydrolase deficiency
An amino acid metabolic disorder characterized by severely delayed psychomotor development, neurodegeneration, increased lactic acid, and brain lesions in the basal ganglia that has material basis in homozygous or compound heterozygous mutation in the HIBCH gene on chromosome 2q32.
Identifier: DOID:0060949
Synonyms: 3-hydroxyisobutyryl-CoA hydrolase deficiency; Beta-Hydroxyisobutyryl CoA Deacylase Deficiency; HIBCHD; HIBCH Deficiency; Methacrylic Acid Toxicity; Methacrylic Aciduria
Parent terms: is a autosomal recessive disease; is a Multiple Abnormalities; is a amino acid metabolic disorder
